negative regulation of interleukin-23 production (GO:0032707)
Homo sapiens, miEAA, GO Annotations indirect mature

microRNAs (97):
- hsa-let-7b-5p
- hsa-let-7i-5p
- hsa-miR-1-3p
- hsa-miR-101-3p
- hsa-miR-101-5p
- hsa-miR-1178-5p
- hsa-miR-1207-5p
- hsa-miR-122-5p
- hsa-miR-124-3p
- hsa-miR-1276
- hsa-miR-1343-5p
- hsa-miR-136-5p
- hsa-miR-142-3p
- hsa-miR-142-5p
- hsa-miR-144-3p
- hsa-miR-1468-3p
- hsa-miR-146a-5p
- hsa-miR-146b-5p
- hsa-miR-155-5p
- hsa-miR-16-1-3p
- hsa-miR-181b-2-3p
- hsa-miR-183-3p
- hsa-miR-194-5p
- hsa-miR-21-5p
- hsa-miR-2110
- hsa-miR-2115-3p
- hsa-miR-224-5p
- hsa-miR-26b-5p
- hsa-miR-300
- hsa-miR-30c-5p
- hsa-miR-3150a-3p
- hsa-miR-3175
- hsa-miR-320a-3p
- hsa-miR-335-5p
- hsa-miR-361-5p
- hsa-miR-3612
- hsa-miR-3622b-5p
- hsa-miR-3658
- hsa-miR-365a-3p
- hsa-miR-365b-3p
- hsa-miR-3665
- hsa-miR-3686
- hsa-miR-369-3p
- hsa-miR-374a-3p
- hsa-miR-374a-5p
- hsa-miR-374b-5p
- hsa-miR-374c-5p
- hsa-miR-381-3p
- hsa-miR-3934-5p
- hsa-miR-425-3p
- hsa-miR-4260
- hsa-miR-4279
- hsa-miR-4311
- hsa-miR-450a-2-3p
- hsa-miR-4659a-3p
- hsa-miR-4659b-3p
- hsa-miR-4694-3p
- hsa-miR-4698
- hsa-miR-4720-3p
- hsa-miR-4736
- hsa-miR-4738-3p
- hsa-miR-4742-3p
- hsa-miR-4763-3p
- hsa-miR-483-3p
- hsa-miR-526b-5p
- hsa-miR-542-3p
- hsa-miR-548g-3p
- hsa-miR-5572
- hsa-miR-5587-5p
- hsa-miR-5692b
- hsa-miR-5692c
- hsa-miR-570-3p
- hsa-miR-5700
- hsa-miR-574-3p
- hsa-miR-576-5p
- hsa-miR-582-5p
- hsa-miR-583
- hsa-miR-586
- hsa-miR-6077
- hsa-miR-6124
- hsa-miR-624-3p
- hsa-miR-630
- hsa-miR-650
- hsa-miR-6504-3p
- hsa-miR-651-3p
- hsa-miR-6513-3p
- hsa-miR-652-3p
- hsa-miR-655-3p
- hsa-miR-6763-5p
- hsa-miR-6810-5p
- hsa-miR-6825-5p
- hsa-miR-6857-5p
- hsa-miR-7-5p
- hsa-miR-7150
- hsa-miR-885-5p
- hsa-miR-939-5p
- hsa-miR-942-5p
